Organism: Homo sapiens
Source: DSigDB
Evidence: PubChem bioassay activity

Targets (6):
- AKR1C4 (aldo-keto reductase family 1 member C4)
- HSD11B1 (hydroxysteroid 11-beta dehydrogenase 1)
- HSPB1 (heat shock protein family B (small) member 1): Ratio Potency (uM) 43.1557 uM
- NR3C1 (nuclear receptor subfamily 3 group C member 1): Potency 21.3138 uM; Potency 23.9145 uM; Potency 43.1557 uM
- POLK (DNA polymerase kappa): Potency 33.5875 uM
- TDP1 (tyrosyl-DNA phosphodiesterase 1): Potency 2.3715 uM; Potency 7.4993 uM

Compound: GLYCYRRHETINIC ACID
